# TRAF6 Mediated IRF7 Activation In TLR7/8 Or 9 Signaling R-HSA-975110

Organism: Homo sapiens
Source: Enrichr library Reactome 2022
Set type: genes taking part in a curated pathway
Resource: https://reactome.org/download-data

Genes (9):
IRAK1, MYD88, IRF7, UBE2V1, TRAF6, TLR7, TLR9, IRAK4, UBE2N
